vitamin D-dependent rickets type 1B
Caenorhabditis elegans, Alliance of Genome Resources disease annotations

A vitamin D-dependent rickets that is characterized by abnormally low levels of calcitriol and that has material basis in homozygous, compound heterozygous, or heterozygous mutation in the CYP2R1 gene on chromosome 11p15.

Identifier: DOID:0080887
Synonyms: CYP2R1-RELATED CONDITION; pseudovitamin D3 deficiency rickets due to 25-hydroxylase deficiency; selective 25-hydroxyvitamin D3 deficiency; VDDR1B; vitamin D hydroxylation-deficient rickets, type 1B
Parent terms: is a autosomal recessive disease; is a vitamin D-dependent rickets
Evidence codes: IEA electronic annotation

Associated genes (38):
- cyp-23A1 (CYtochrome P450 family): implicated via orthology, IEA based on CYP2R1 (Hsa)
- cyp-33A1 (CYtochrome P450 family): implicated via orthology, IEA based on CYP2R1 (Hsa)
- cyp-33B1 (CYtochrome P450 family): implicated via orthology, IEA based on CYP2R1 (Hsa)
- cyp-33C1 (CYtochrome P450 family): implicated via orthology, IEA based on CYP2R1 (Hsa)
- cyp-33C11 (CYtochrome P450 family): implicated via orthology, IEA based on CYP2R1 (Hsa)
- cyp-33C12 (CYtochrome P450 family): implicated via orthology, IEA based on CYP2R1 (Hsa)
- cyp-33C2 (CYtochrome P450 family): implicated via orthology, IEA based on CYP2R1 (Hsa)
- cyp-33C3 (CYtochrome P450 family): implicated via orthology, IEA based on CYP2R1 (Hsa)
- cyp-33C4 (CYtochrome P450 family): implicated via orthology, IEA based on CYP2R1 (Hsa)
- cyp-33C5 (CYtochrome P450 family): implicated via orthology, IEA based on CYP2R1 (Hsa)
- cyp-33C6 (CYtochrome P450 family): implicated via orthology, IEA based on CYP2R1 (Hsa)
- cyp-33C7 (CYtochrome P450 family): implicated via orthology, IEA based on CYP2R1 (Hsa)
- cyp-33C8 (CYtochrome P450 family): implicated via orthology, IEA based on CYP2R1 (Hsa)
- cyp-33C9 (CYtochrome P450 family): implicated via orthology, IEA based on CYP2R1 (Hsa)
- cyp-33D1 (CYtochrome P450 family): implicated via orthology, IEA based on CYP2R1 (Hsa)
- cyp-33D3 (CYtochrome P450 family): implicated via orthology, IEA based on CYP2R1 (Hsa)
- cyp-33E1 (CYtochrome P450 family): implicated via orthology, IEA based on CYP2R1 (Hsa)
- cyp-33E2 (CYtochrome P450 family): implicated via orthology, IEA based on CYP2R1 (Hsa)
- cyp-34A1 (CYtochrome P450 family): implicated via orthology, IEA based on CYP2R1 (Hsa)
- cyp-34A10 (CYtochrome P450 family): implicated via orthology, IEA based on CYP2R1 (Hsa)
- cyp-34A2 (CYtochrome P450 family): implicated via orthology, IEA based on CYP2R1 (Hsa)
- cyp-34A5 (CYtochrome P450 family): implicated via orthology, IEA based on CYP2R1 (Hsa)
- cyp-34A6 (CYtochrome P450 family): implicated via orthology, IEA based on CYP2R1 (Hsa)
- cyp-34A7 (CYtochrome P450 family): implicated via orthology, IEA based on CYP2R1 (Hsa)
- cyp-34A8 (CYtochrome P450 family): implicated via orthology, IEA based on CYP2R1 (Hsa)
- cyp-34A9 (CYtochrome P450 family): implicated via orthology, IEA based on CYP2R1 (Hsa)
- cyp-35A1 (CYtochrome P450 family): implicated via orthology, IEA based on CYP2R1 (Hsa)
- cyp-35A2 (CYtochrome P450 family): implicated via orthology, IEA based on CYP2R1 (Hsa)
- cyp-35A3 (CYtochrome P450 family): implicated via orthology, IEA based on CYP2R1 (Hsa)
- cyp-35A4 (CYtochrome P450 family): implicated via orthology, IEA based on CYP2R1 (Hsa)
- cyp-35A5 (CYtochrome P450 family): implicated via orthology, IEA based on CYP2R1 (Hsa)
- cyp-35B1 (CYtochrome P450 family): implicated via orthology, IEA based on CYP2R1 (Hsa)
- cyp-35B2 (CYtochrome P450 family): implicated via orthology, IEA based on CYP2R1 (Hsa)
- cyp-35B3 (CYtochrome P450 family): implicated via orthology, IEA based on CYP2R1 (Hsa)
- cyp-35C1 (CYtochrome P450 family): implicated via orthology, IEA based on CYP2R1 (Hsa)
- cyp-35D1 (putative cytochrome P450 cyp-35D1): implicated via orthology, IEA based on CYP2R1 (Hsa)
- cyp-36A1 (putative cytochrome P450 CYP36A1): implicated via orthology, IEA based on CYP2R1 (Hsa)
- dach-1 (CYtochrome P450 family): implicated via orthology, IEA based on CYP2R1 (Hsa)
